# nfat

Organism: Homo sapiens
Source: Harmonizome dataset GeneRIF Biological Term Annotations
Set type: biological term
Association: gene-biological term associations from literature-supported statements describing functions of genes
Measurement: association by literature curation

Genes (95):
- TRPC3 (transient receptor potential cation channel subfamily C member 3)
- ARHGDIB (Rho GDP dissociation inhibitor beta)
- HOMER2 (homer scaffold protein 2)
- RHOG (ras homolog family member G)
- FHL2 (four and a half LIM domains 2)
- NKX2-1 (NK2 homeobox 1)
- MIR1246 (microRNA 1246)
- TP53 (tumor protein p53)
- ATRAID (all-trans retinoic acid induced differentiation factor)
- HOMER3 (homer scaffold protein 3)
- IL1RN (interleukin 1 receptor antagonist)
- BRAF (B-Raf proto-oncogene, serine/threonine kinase)
- NFATC2 (nuclear factor of activated T cells 2)
- DHX32 (DEAH-box helicase 32 (putative))
- DVL2 (dishevelled segment polarity protein 2)
- ZNF57 (zinc finger protein 57)
- CD86 (CD86 molecule)
- AKT2 (AKT serine/threonine kinase 2)
- IL6 (interleukin 6)
- PTGS2 (prostaglandin-endoperoxide synthase 2)
- PML (PML nuclear body scaffold)
- TBX21 (T-box transcription factor 21)
- VRK2 (VRK serine/threonine kinase 2)
- PRKCZ (protein kinase C zeta)
- ETS1 (ETS proto-oncogene 1, transcription factor)
- RALA (RAS like proto-oncogene A)
- GNAQ (G protein subunit alpha q)
- IL13 (interleukin 13)
- APOBEC3G (apolipoprotein B mRNA editing enzyme catalytic subunit 3G)
- FASLG (Fas ligand)
- NFAM1 (NFAT activating protein with ITAM motif 1)
- TAB1 (TGF-beta activated kinase 1 (MAP3K7) binding protein 1)
- PRKCQ (protein kinase C theta)
- JUN (Jun proto-oncogene, AP-1 transcription factor subunit)
- WNT5A (Wnt family member 5A)
- WAS (WASP actin nucleation promoting factor)
- IRF4 (interferon regulatory factor 4)
- TNFRSF21 (TNF receptor superfamily member 21)
- RCAN1 (regulator of calcineurin 1)
- SFTPD (surfactant protein D)
- MYC (MYC proto-oncogene, bHLH transcription factor)
- NFATC3 (nuclear factor of activated T cells 3)
- EP300 (EP300 lysine acetyltransferase)
- ADGRB2 (adhesion G protein-coupled receptor B2)
- HRAS (HRas proto-oncogene, GTPase)
- IL2 (interleukin 2)
- NFATC1 (nuclear factor of activated T cells 1)
- TEC (tec protein tyrosine kinase)
- NFATC2IP (nuclear factor of activated T cells 2 interacting protein)
- PTEN (phosphatase and tensin homolog)
- SRC (SRC proto-oncogene, non-receptor tyrosine kinase)
- FAS (Fas cell surface death receptor)
- DVL3 (dishevelled segment polarity protein 3)
- MITF (melanocyte inducing transcription factor)
- SLC9A1 (solute carrier family 9 member A1)
- TFAM (transcription factor A, mitochondrial)
- SH3BP2 (SH3 domain binding protein 2)
- HOXA7 (homeobox A7)
- AKT1 (AKT serine/threonine kinase 1)
- NFAT5 (nuclear factor of activated T cells 5)
- SRF (serum response factor)
- WIPF1 (WAS/WASL interacting protein family member 1)
- ITPR2 (inositol 1,4,5-trisphosphate receptor type 2)
- PKD1 (polycystin 1, transient receptor potential channel interacting)
- NFATC4 (nuclear factor of activated T cells 4)
- MIR199B (microRNA 199b)
- GJA1 (gap junction protein alpha 1)
- MYOG (myogenin)
- TNFSF13B (TNF superfamily member 13b)
- KPNB1 (karyopherin subunit beta 1)
- CYLD (CYLD lysine 63 deubiquitinase)
- FCER2 (Fc epsilon receptor II)
- GSK3B (glycogen synthase kinase 3 beta)
- NFKB1 (nuclear factor kappa B subunit 1)
- F2RL2 (coagulation factor II thrombin receptor like 2)
- CDC25A (cell division cycle 25A)
- PPP3CA (protein phosphatase 3 catalytic subunit alpha)
- AKAP5 (A-kinase anchoring protein 5)
- PARP1 (poly(ADP-ribose) polymerase 1)
- SELL (selectin L)
- TNF (tumor necrosis factor)
- CTLA4 (cytotoxic T-lymphocyte associated protein 4)
- IL22 (interleukin 22)
- IL17A (interleukin 17A)
- ZBTB25 (zinc finger and BTB domain containing 25)
- VAV1 (vav guanine nucleotide exchange factor 1)
- CSNK1E (casein kinase 1 epsilon)
- PPP3R1 (protein phosphatase 3 regulatory subunit B, alpha)
- CSF1 (colony stimulating factor 1)
- FOXP3 (forkhead box P3)
- PRKAB1 (protein kinase AMP-activated non-catalytic subunit beta 1)
- MYOD1 (myogenic differentiation 1)
- CD3G (CD3 gamma subunit of T-cell receptor complex)
- CABIN1 (calcineurin binding protein 1)
- DYRK1A (dual specificity tyrosine phosphorylation regulated kinase 1A)
